ZFTRAF1 (Homo sapiens): relations recorded in MSigDB transcription factor motif sets

ZFTRAF1 has its expression controlled by EGR1; EGR2; EGR3; TCF3.